Organism: Homo sapiens
Source: Harmonizome dataset GeneRIF Biological Term Annotations
Set type: biological term
Association: gene-biological term associations from literature-supported statements describing functions of genes
Measurement: association by literature curation

Genes (3):
- NECTIN2 (nectin cell adhesion molecule 2)
- OFC3 (orofacial cleft 3)
- PVR (PVR cell adhesion molecule)

Gene list: pvrl2
poliovirus receptor-related 2 (herpesvirus entry mediator B). This gene encodes a single-pass type I membrane glycoprotein with two Ig-like C2-type domains and an Ig-like V-type domain. This protein is one of the plasma membrane components of adherens junctions. It also serves as an entry for certain mutant strains of herpes simplex virus and pseudorabies virus, and it is involved in cell to cell spreading of these viruses. Variations in this gene have been associated with differences in the severity of multiple sclerosis. Alternate transcriptional splice variants, encoding different isoforms, have been characterized. [provided by RefSeq, Jul 2008] (NCBI Entrez Gene Database, 5819)
